Gene set: PMC10363146-41598 2023 38681 MOESM1 ESM.pdf-371-MEF2D MEF2D
Species: Homo sapiens
Database: Enrichr library Rummagene transcription factors
Study: PMC10363146
Set type: gene sets mined from supplementary tables of open-access papers
Resource: https://rummagene.com/

Genes (25):
KCNJ5 SFRP1 GREB1 HTRA3 C1QA ACSL6 IL34 TMEM167B CDH11 PCM1 SLC11A1 IL7R PARVA SCPEP1 PARP9 RSPH9 NSUN3 PTPN2 CDC42EP3 WNK2 NCF4 RAB6B CCNB3 COMMD2 SEC14L1
